Set: Epilepsy juvenile absence
Species: Homo sapiens
Database: Enrichr library Rare Diseases GeneRIF ARCHS4 Predictions
Set type: genes associated with a disease
Resource: https://www.ncbi.nlm.nih.gov/gene/about-generif

Genes (200):
SCD5 CHRM1 PREPL ATP2B3 JPH3 HPCA CA11 CAMK2B STMN3 SLC25A23 CAMKK2 ATP2B2 SLC1A2 TMOD2 MAP1A HAPLN4 ADAM11 ASPNAT PAQR6 ZNF365 PKD1 AGAP2 KCNA2 TMEM59L SLC6A17
NRXN2 ATP1A3 SV2B ADGRB2 KCNQ2 NCDN THRA MCF2L LGI3 NRGN UNC5A MAPT CNTNAP1 PDZD4 CHD5 ARNT2 JPH4 RIMS3 RAB3A DLG4 SCN2A TMEM151A SYNGR1 ADAM22 PPFIA4
SLC6A7 CPNE6 ATP9A CEND1 GABRD PACSIN1 SYT11 EPB41L1 CAMK2N1 NCS1 ATP1B2 BRSK2 VAMP2 SLC6A1 RUNDC3A TPPP CALM3 DIRAS2 KIF5A HPCAL4 RBFOX3 SYT1 DIRAS1 GALNT17 PHF24
STX1B STX1A ADGRL1 SLC22A17 HCN2 SYN1 GRIN2A RASGRF1 SNAP25 CLIP3 FBXL16 SEPTIN5 CPLX2 CPLX1 SNPH NAPB APLP1 SCN2B DOCK3 APBA1 CHN1 PHYHIP CASKIN1 SNAP91 CABP1
CADM2 CALM1 RBFOX1 LMTK3 SLC12A5 DLGAP1 YWHAG MAPK8IP2 DLG2 SNCB KCNT1 B3GAT1 GDI1 NFASC KNDC1 CADM3 TMEM130 CAMK2A PCDHGC5 MTURN SLC17A7 PRRT2 KCNJ4 PEX5L ATP6V0A1
YWHAH BRSK1 SEPTIN4 KIF1A KCNH3 SCAMP5 SEPTIN3 SPTAN1 ANK2 NPTXR DNM1 LYNX1 AK5 FAIM2 NGEF MAPK8IP1 CCK NDRG2 CDK5R2 SRCIN1 KCNS1 NYAP1 CLSTN3 RP5-1187M17.10 ENO2
IQSEC3 KIAA0513 NDRG4 IDS PPFIA3 PPP2R2C APBB1 FAM163B FAM131B GABBR1 KIF3C SPTBN4 RAPGEF4 RPH3A GNAO1 TUBB4A TSPAN7 RAB6B GABRG2 TMEM151B PRKAR1B SYP PIANP MAPRE3 GAS7
ADCY1 STXBP1 ABCA2 TEF KCNC1 SYNPR PNMA8B KCNJ9 GABBR2 UNC13A SV2A SYN2 RAP1GAP PLEKHB1 BSN GABRA1 VSNL1 SLC8A2 PSD DNAJC6 GRIN1 NPTX1 SULT4A1 GPRC5B OLFM1
